mom-2
Caenorhabditis elegans, WormEnrichr library Gene Interaction Hubs BioGRID 2018

Set type: interaction partners of the named gene

Genes (31):
- bar-1 (Beta-catenin/armadillo-related protein 1)
- daf-2 (Insulin-like receptor subunit beta;Protein kinase domain-containing protein;receptor protein-tyrosine kinase)
- dsh-2 (DiSHevelled related)
- efn-4 (Ephrin-4)
- egl-15 (Myoblast growth factor receptor egl-15;receptor protein-tyrosine kinase)
- F33E11.2 ('chromo' domain containing protein;Mediator complex subunit 6)
- gfl-1 (YEATS domain-containing protein)
- glp-1 (glp-1/Notch intracellular domain)
- let-23 (Receptor tyrosine-protein kinase let-23;receptor protein-tyrosine kinase)
- let-60 (Ras protein let-60)
- let-756 (Protein let-756)
- lin-35 (Retinoblastoma-like protein homolog lin-35)
- lin-37 (uncharacterized protein)
- lit-1 (Serine/threonine kinase NLK)
- mes-3 (Polycomb protein mes-3)
- mes-4 (Histone-lysine N-methyltransferase mes-4)
- mes-6 (Polycomb protein mes-6)
- mom-4 (Mitogen-activated protein kinase kinase kinase mom-4)
- mut-7 (Exonuclease mut-7)
- plp-1 (Transcriptional activator plp-1)
- pop-1 (Protein pop-1)
- ptr-23 (SSD domain-containing protein)
- rde-1 (Piwi domain-containing protein)
- sem-5 (Sex muscle abnormal protein 5)
- sma-6 (Serine/threonine-protein kinase receptor sma-6)
- sos-1 (Son of sevenless homolog)
- tam-1 (RING-type domain-containing protein)
- tsn-1 (Staphylococcal nuclease domain-containing protein 1)
- unc-22 (Twitchin;non-specific serine/threonine protein kinase)
- vab-2 (Ephrin RBD domain-containing protein)
- zfp-1 (Zinc finger protein zfp-1)
